regulation of cytoskeleton organization
Macaca mulatta, Gene Ontology annotations

Any process that modulates the frequency, rate or extent of the formation, arrangement of constituent parts, or disassembly of cytoskeletal structures.

Identifier: GO:0051493
Synonyms: regulation of cytoskeleton organisation
Parent terms: is a regulation of organelle organization
Regulates: regulates cytoskeleton organization
Child terms with annotated genes: regulation of actin cytoskeleton organization (256); negative regulation of cytoskeleton organization (113); positive regulation of cytoskeleton organization (135); regulation of microtubule cytoskeleton organization (131)
Aspect: biological process
Further genes annotated only to more specific terms: 393
Evidence codes: IBA biological aspect of ancestor; IEA electronic annotation

Genes annotated directly (3):
- LOC114675467: involved in, IBA
- SPATA4 (spermatogenesis associated 4): involved in, IBA
- SPEF1 (sperm flagellar and cilia associated 1): involved in, IBA

Genes annotated directly: involved in, IEA (13):
- ARHGEF5 (Rho guanine nucleotide exchange factor 5)
- CAPN6 (calpain 6)
- CDK5R2 (cyclin dependent kinase 5 regulatory subunit 2)
- CLN3 (CLN3 lysosomal/endosomal transmembrane protein, battenin)
- DIAPH1 (diaphanous related formin 1)
- F11R (F11 receptor)
- MAPK1 (mitogen-activated protein kinase 1)
- MAPK3 (mitogen-activated protein kinase 3)
- NEXN (nexilin F-actin binding protein)
- PAK2 (p21 (RAC1) activated kinase 2)
- PLXNB1 (plexin B1)
- STMN3 (stathmin 3)
- SYDE1 (synapse defective Rho GTPase homolog 1)
